microRNA set: regulation of fatty acid biosynthetic process (GO:0042304)
Species: Mus musculus
Database: miEAA, GO Annotations indirect mature

microRNAs (3):
mmu-miR-29b-3p, mmu-miR-29c-3p, mmu-miR-29a-3p
